# entrainment of circadian clock by photoperiod

Organism: Homo sapiens
Source: Harmonizome dataset GO Biological Process Annotations 2023
Set type: biological process
Association: gene-biological process associations from curated gene annotations
Measurement: association by literature curation

The synchronization of a circadian rhythm to photoperiod, the intermittent cycle of light (day) and dark (night). (Gene Ontology, GO_0043153)

Genes (24):
PER2, RBM4B, USP2, CRY2, TP53, PDE6B, PPP1CA, SIK1, BHLHE40, CRY1, FBXL17, CRTC1, PER3, RBM4, OPN5, ATOH7, PPP1CC, FBXL21P, FBXL3, MTA1, PPP1CB, PER1, PML, ID2

Link: http://amigo.geneontology.org/amigo/term/GO_0043153
